Organism: Mus musculus
Source: Rat Genome Database disease ontology annotations
Evidence codes: IEP expression pattern; IMP mutant phenotype; ISO sequence orthology

Genes annotated directly (8):
- Mbl2 (mannose-binding lectin (protein C) 2): severity, ISO PMID:26745156
- Il10 (interleukin 10): treatment, ISO PMID:24055715
- H2-Eb1 (histocompatibility 2, class II antigen E beta): susceptibility, ISO PMID:19811437
- Nos2 (nitric oxide synthase 2, inducible): treatment, IEP PMID:10072717
- Cxcl15 (C-X-C motif chemokine ligand 15): disease progression, ISO PMID:22537745
- Pcna (proliferating cell nuclear antigen): ISO PMID:12435130
- Il23a (interleukin 23, alpha subunit p19): IMP PMID:28356392
- Pik3cg (phosphatidylinositol-4,5-bisphosphate 3-kinase catalytic subunit gamma): IEP PMID:29666415 | disease progression, IMP PMID:29666415; ISO PMID:29666415

Disease: Chagas Cardiomyopathy
A disease of the CARDIAC MUSCLE developed subsequent to the initial protozoan infection by TRYPANOSOMA CRUZI. After infection, less than 10% develop acute illness such as MYOCARDITIS (mostly in children). The disease then enters a latent phase without clinical symptoms until about 20 years later. Myocardial symptoms of advanced CHAGAS DISEASE include conduction defects (HEART BLOCK) and CARDIOMEGALY.
Identifier: DOID:9004422
Synonyms: Cardiovascular Trypanosomiasis; Myocarditis, Chagas
Parent terms: is a cardiomyopathy; is a Chagas disease
